Organism: Homo sapiens
Source: CellMarker 2.0
Tissue: Peripheral blood
Condition: normal

Marker genes (2):
- CCR7 (C-C motif chemokine receptor 7): experiment (PMID 32978300)
- CD45RO: experiment (PMID 32978300)

Cell type: Circulating memory T cell, Peripheral blood
Papers: Tem are most often classified as CD62LloCCR7lo and Tcm as CD62LhiCCR7hi (1, 3, 31). Proceedings of the National Academy of Sciences of the United States of America 2020 (PMID 32978300)
